Gene set: abnormal postnatal growth
Species: Mus musculus (genes given as human orthologs)
Database: Harmonizome dataset MPO Gene-Phenotype Associations
Description: anomaly in reaching a developmental stage or stages after birth (Mammalian Phenotype Ontology, MP_0001731)
Link: http://www.informatics.jax.org/searches/Phat.cgi?id=MP:0001731
Set type: phenotype
Association: gene-phenotype associations from phenotyping studies of knockout mice
Measurement: association by various assays depending on phenotype

Genes (685):
DMTF1 FBN2 AQP11 APC2 HOXA5 SHH HAX1 E2F3 FGF23 SLC2A4 LPAR1 RRM2B TPH2 SOD2 NFKB1 NPPC ATOX1 IRS1 TMTC3 CLCN1 MCOLN1 RGS7 BRD4 PHOX2A BDNF
FOXA1 XRCC6 TKT CUL4B KEAP1 SYT2 ATF4 ASL RASGRF1 DAZAP1 ATP8B1 COMMD3-BMI1 IP6K1 MBD5 TCIRG1 ZIC1 PTS RASSF9 CTSK AKT1 NTF3 FIGN SLC30A7 PLAG1 LMNA
DLG5 HSF1 PLVAP RAPGEF3 NFKBIA CNPY3 SHISA2 SLC18A2 ADRA2B ERBB3 MAFA RUNX1 FKBP4 SLC11A2 GRIN3B ZBTB20 TNS3 TLX2 PDGFB LIG1 TMEM119 HMX2 FKBP8 DNAJC5 GNAI2
ADGRG6 KLK4 AQP5 KIF19 NKX1-1 SYNE1 DNAAF2 TFAP2B NKD1 EZR ZDHHC13 MCHR1 BCS1L SLC6A3 XPNPEP1 DNAH5 SMTN HS6ST1 POPDC2 SOX8 ABCC9 GRHL1 GLIS3 LRP4 GJA1
CSF1 DRD2 PCMT1 HAGLR GFI1 USP14 TIAL1 PIK3CA WASF1 APC SLC30A4 NEK7 VCP VDR PMP22 SCD UPK2 XDH IGF1 MYC LEP RYK SOX10 GHR ERVFRD-1
PPARD FUS GHRH EIF2AK3 FOXJ1 CA2 TNFSF11 C8orf44-SGK3 NOTCH1 GIMAP1-GIMAP5 SIRT1 LAMA2 PTPN14 PEG3 HOXA13 TLE5 XIRP2 HADHB SPPL3 DYNC1H1 CASK SLC7A7 CLDN7 FZD9 RIF1
ANO1 SHOX2 LRP6 RC3H1 GNG3 GNB5 SLC51A DST MED1 G6PC3 GDF6 TMEFF2 NGF UBB CFTR B4GALT1 KMT2C CYP27B1 PNLIPRP2 TSN HSD3B7 NRP2 TNFRSF11B MMP16 DMBX1
PSMD4 KCNA2 PTHLH STAM INSR NRARP ONECUT1 ITGA9 POSTN DLK1 NEUROD2 OTX1 AQP1 PAX7 NR2F2 SMS KMT2A MEG3 DCHS1 CREBBP GUSB TMEM67 STK36 NEB BCL2
LATS1 MTF2 COL13A1 MPZL3 RNF8 PDGFA RARG IKBKG KL EGR2 INVS COL11A2 SCN1B NMUR2 ESR1 ITSN1 KRT6B KMT2E AQP2 DBI POU3F2 BARHL2 PEX7 BNIP3L H2AX
DDR1 PARL STIM1 LAMB2 RARA UNC5C PLG CSGALNACT1 EDARADD RUNX2 STAT3 HOXB8 CACNA2D2 ZIC3 INPP5D DEGS1 PFDN1 MYO7A SCYL1 MET PITPNA GALNT3 SPR PPARG TG
ETHE1 TSHR SERPINI2 DHCR24 EPCAM MAML1 PTH1R LDB3 FXR1 DIO2 VEGFA G6PC1 TAL2 PURA GTF2IRD1 PSME3 FES CACNB4 OTX2 CDKN1C CLIP2 FAM20C NDUFS4 ERCC2 IGF2BP1
RAI1 PIK3CB RPL38 IDUA NTRK2 RUNX1T1 MYBL1 ITPA AGT SOX13 SLC37A4 LTBP3 FGFR2 SH2B1 TK2 FOXF2 VIPR1 NRAS HSD17B2 VAMP8 CYP11A1 PLAGL2 NR2E1 GABRG2 PIK3C2A
POLR2A ID4 ATE1 SPRY4 CEBPA ARHGAP1 TRIB1 SLC30A5 PEX1 RCAN2 GUCY1B1 FOXL1 EWSR1 NFIX CHGA THRB BMAL1 ATM WWOX NFAT5 ACOX1 COL7A1 FANCA ACP2 IGF2
ATRN SYNJ1 CSF2 HNF1A EDNRB RPS6KB1 HYDIN PRKDC ZC3H12A IL10 SPI1 NLK INS KCNMA1 SLC39A13 PAX8 ADK CUX1 PEX2 CD2AP EEF1A2 RECQL4 PNPLA8 SOCS7 GHRHR
IFT80 PGAP3 GALC TGFBI AR PKD1 TF SPINK1 LHX3 ETS1 EDN2 FGF9 ASXL2 TMPRSS6 RGS5 ZEB1 EBF2 RARB IRS4 LMF1 DACT3 UGT8 SLC5A1 DDR2 RPL29
RFX3 AP1G1 TBX15 AHI1 ITPRID2 DNM2 GCK MYH11 ARID5B FOSL2 PCDH15 GNPAT FEZF2 HAP1 DRD1 MUC5B TUT4 ID2 SLC6A5 SLC17A7 PAX5 SNRPN TFCP2L1 PTP4A2 FTO
MTM1 SLC4A1 PAPPA2 SLC19A1 ARX ZMPSTE24 GNAS GRIN1 RBL1 GPR50 HIP1 SATB1 AP3D1 PITX1 ACSS1 SLC35C1 CAV1 JUND KALRN PRKAB1 BRCA1 FBXW8 C1GALT1C1 GPC3 PCGF2
NGFR COL1A1 LARGE1 EGR1 IL1RN OPA3 INPP4A IGF1R SH3PXD2B FUT8 CHRNE MECP2 MMP2 SHARPIN ERCC4 EIF4H KCNJ1 SLC12A1 PDX1 HBZ SGPL1 INPPL1 RET IFT88 ANK1
CCND1 CYP7A1 FERMT1 NLGN3 NBN DIAPH1 LTN1 KIT SUMF1 DNM3OS SFN MNT EIF3C SNX27 PKD2 RANBP1 EGFR MMUT SLC26A2 SIRT6 NCF1 CTH STAR SV2A SNAI2
TAX1BP1 SOX3 WFS1 MIR140 NINJ1 SLX4 SNX5 THRA SLC17A5 NKX2-2 CGA AHR ZNF148 TNNT3 CASR MYO5A IL1R1 CHD2 UBE3A HTR2C ATP7B CD36 PHEX NCOA3 LIF
GGA1 CTSV CDO1 ANXA7 LIG4 NPEPPS CELF1 PATZ1 SOCS2 SLC12A5 TCF12 RBP1 CSF1R NEUROD4 TRH GCG ERCC5 FOXB1 FOS SLC13A1 SUCO PAH DNMT3A FOXP2 KIF26A
TTC8 TCF3 HEY2 PKHD1 APOE NOS2 PICALM NKX2-3 GRIA2 LBR RGS10 COL17A1 KDM6A EPG5 BACE1 TPST2 CNGA2 PPP1R13B CREB3L1 AK7 KLF3 KRT4 SYNGAP1 PTPRS BCKDK
MT-CO1 FANCD2 PLCB1 EIF2AK4 UBR2 GGA3 MTHFR RAB6B MAPT BLM RND3 TRIB2 PCK1 SLC4A10 LGI1 ADCYAP1 COL10A1 HMX3 REC8 NPR2 ERCC1 PTPN2 SOCS1 NACA H3-3A
PRKRA CFL2 HMGB1 SLC1A2 TP53 DIO3 RELN RERE L1CAM CRHBP BARX2 CBS STRA6 CLCN3 ABCB11 DDC KCNJ11 TWSG1 ERCC6 SMARCAL1 MEFV NSD2 ALKBH1 KITLG NIPBL
COLQ LGR4 ITPKB CLCN7 PHOSPHO1 LGI4 BAG3 BCL6 HTRA2 LGMN CEP290 SMOC1 CHD7 TRAF6 PDE4D HSD17B4 MARK2 FOXN1 RPL27A FOXP3 ACTN4 MEX3C SP4 MECOM HOXA2
HMGA2 AEBP1 DNMT1 GARS1 HOXC9 OCLN PAPSS2 KAT6B NEUROG2 PRLR TP53BP1 PSAP STAMBP SLC20A1 APEX2 NRP1 MGP FIG4 ACSL3 CISD2 SMARCAD1 NLRP3 RASSF2 CBY1 SLC39A14
PCSK1 APOBEC2 RHBDF1 BUB1B KIF14 KCNJ10 SLC22A5 OCA2 HLA-DQB1 HELT DBH RELA PRKACA DSG3 CPAP ATXN1 ACHE SLC4A4 ATP7A CDC42 ENPP1 CFL1 ZFP36 DNAJA1 SLC25A12
CRTAP PHF2 JAM3 BHMT GPAM CLPS SLC4A2 MDC1 STIM2 SLC12A2
